GO term: phospholipid catabolic process
Species: Xenopus tropicalis
Database: Gene Ontology annotations
Description: The chemical reactions and pathways resulting in the breakdown of phospholipids, any lipid containing phosphoric acid as a mono- or diester.
Identifier: GO:0009395
Synonyms: phospholipid breakdown; phospholipid catabolism; phospholipid degradation
Parent terms: is a phospholipid metabolic process; is a lipid catabolic process; is a organophosphate catabolic process
Child terms with annotated genes: sphingomyelin catabolic process (4); glycerophospholipid catabolic process (12)
Aspect: biological process
Evidence codes: IBA biological aspect of ancestor; IEA electronic annotation; ISS sequence or structural similarity

Genes annotated directly (4):
- abhd12 (abhydrolase domain containing 12): acts upstream of or within, ISS
- pld1 (phospholipase D1): involved in, IBA
- angptl3 (angiopoietin like 3): involved in, IBA
- pld2 (phospholipase D2): involved in, IBA

Genes annotated directly: acts upstream of or within, IEA (7):
pla2g4a, pla2g4d, plcg1, LOC100496658, jmjd7-pla2g4b, pla2g4f, plcg2

Further genes annotated to more specific terms (10):
- abhd12b (abhydrolase domain containing 12B)
- abhd16a (abhydrolase domain containing 16A)
- enpp2 (ectonucleotide pyrophosphatase/phosphodiesterase 2)
- gdpd1 (glycerophosphodiester phosphodiesterase domain containing 1)
- gdpd3 (glycerophosphodiester phosphodiesterase domain containing 3)
- gpcpd1 (glycerophosphocholine phosphodiesterase 1)
- smpd1 (sphingomyelin phosphodiesterase 1)
- smpd4 (sphingomyelin phosphodiesterase 4)
- smpdl3a (sphingomyelin phosphodiesterase acid-like 3A)
- smpdl3b (sphingomyelin phosphodiesterase acid-like 3B)
